Organism: Homo sapiens
Source: Probes & Drugs

Targets (4):
- MAPT (microtubule associated protein tau): biochemical pActivity 5.48
- POLB (DNA polymerase beta): biochemical pActivity 4.6
- RXFP1 (relaxin family peptide receptor 1): biochemical pActivity 4.45
- TP53 (tumor protein p53): biochemical pActivity 4.75

Compound: PD233617
